# gliogenesis

Organism: Danio rerio
Source: FishEnrichr library Phenotype GeneRIF Predicted zscore
Set type: genes predicted for the term from their co-expression with genes already linked to it

Genes (91):
- poc1b (POC1 centriolar protein B)
- hmmr (hyaluronan mediated motility receptor)
- ahctf1 (AT-hook containing transcription factor 1)
- fezf2 (FEZ family zinc finger 2)
- ryk (receptor like tyrosine kinase)
- fbl (fibrillarin rRNA 2'-O-methyltransferase)
- sox2 (SRY-box transcription factor 2)
- fgfr1a (fibroblast growth factor receptor 1a)
- cldnk (claudin k)
- pitx3 (paired-like homeodomain 3)
- tnpo2a (transportin 2a)
- serpinh1b (serpin peptidase inhibitor, clade H (heat shock protein 47), member 1b)
- kif11 (kinesin family member 11)
- zeb2a (zinc finger E-box binding homeobox 2a)
- celf1 (cugbp, Elav-like family member 1)
- bms1 (BMS1 ribosome biogenesis factor)
- sass6 (SAS-6 centriolar assembly protein)
- epha4a (eph receptor A4a)
- dld (deltaD)
- selenoh (selenoprotein H)
- nog1 (noggin 1)
- neurog1 (neurogenin 1)
- nrarpa (NOTCH regulated ankyrin repeat protein a)
- ewsr1a (EWS RNA binding protein 1a)
- nus1 (NUS1 dehydrodolichyl diphosphate synthase subunit)
- myf5 (myogenic factor 5)
- racgap1 (Rac GTPase activating protein 1)
- gli2b (GLI family zinc finger 2b)
- ascl1b (achaete-scute family bHLH transcription factor 1b)
- brca2 (BRCA2 DNA repair associated)
- dla (deltaA)
- chd7 (chromodomain helicase DNA binding protein 7)
- her12 (hairy-related 12)
- gar1 (GAR1 ribonucleoprotein)
- aspm (assembly factor for spindle microtubules)
- jam2a (junctional adhesion molecule 2a)
- meis3 (myeloid ecotropic viral integration site 3)
- ube2ib (ubiquitin-conjugating enzyme E2Ib)
- olig4 (oligodendrocyte transcription factor 4)
- cdk2 (cyclin dependent kinase 2)
- sae1 (SUMO1 activating enzyme subunit 1)
- cdh2 (cadherin 2, type 1, N-cadherin (neuronal))
- vangl2 (VANGL planar cell polarity protein 2)
- hdac1 (histone deacetylase 1)
- nkx6-2 (NK6 homeobox 2)
- fzd7a (frizzled class receptor 7a)
- actl6a (actin like 6A)
- smo (smoothened, frizzled class receptor)
- meox1 (mesenchyme homeobox 1)
- ccndx (cyclin Dx)
- dtl (denticleless E3 ubiquitin protein ligase adapter)
- esco2 (establishment of sister chromatid cohesion N-acetyltransferase 2)
- ppp1r14aa (protein phosphatase 1, regulatory (inhibitor) subunit 14Aa)
- smarca4a (SWI/SNF related BAF chromatin remodeling complex subunit ATPase 4a)
- yap1 (Yes1 associated transcriptional regulator)
- nucleolin (nucleolin multifunctional protein)
- dbx1b (developing brain homeobox 1b)
- cdc25b (cell division cycle 25B)
- cemip2 (cell migration inducing hyaluronidase 2)
- uhrf1 (ubiquitin-like with PHD and ring finger domains 1)
- pard6gb (par-6 family cell polarity regulator gamma b)
- lfng (LFNG O-fucosylpeptide 3-beta-N-acetylglucosaminyltransferase)
- rpl36 (ribosomal protein L36)
- metap2b (methionyl aminopeptidase 2b)
- cdkn1ca (cyclin dependent kinase inhibitor 1Ca)
- igf2bp1 (insulin like growth factor 2 mRNA binding protein 1)
- rax (retina and anterior neural fold homeobox)
- pak4 (p21 protein (Cdc42/Rac)-activated kinase 4)
- hoxd4a (homeobox D4a)
- ssrp1a (structure specific recognition protein 1a)
- aurkb (aurora kinase B)
- eif1axb (eukaryotic translation initiation factor 1A X-linked b)
- arf5 (ADP-ribosylation factor 5)
- hcfc1a (host cell factor C1a)
- plk1 (polo-like kinase 1 (Drosophila))
- msgn1 (mesogenin 1)
- greb1 (growth regulating estrogen receptor binding 1)
- ncaph (non-SMC condensin I complex, subunit H)
- notch3 (notch receptor 3)
- ajuba (ajuba LIM protein)
- nr2e1 (nuclear receptor subfamily 2, group E, member 1)
- ascl1a (achaete-scute family bHLH transcription factor 1a)
- sec31a (SEC31 homolog A, COPII coat complex component)
- rarab (retinoic acid receptor, alpha b)
- cdx4 (caudal type homeobox 4)
- arf1 (ARF GTPase 1)
- prdm12b (PR domain containing 12b)
- top2a (DNA topoisomerase II alpha)
- dpy30 (dpy-30 histone methyltransferase complex regulatory subunit)
- ncapd2 (non-SMC condensin I complex, subunit D2)
- hells (helicase, lymphoid specific)
